Organism: Homo sapiens
Source: Harmonizome dataset GO Biological Process Annotations 2023
Set type: biological process
Association: gene-biological process associations from curated gene annotations
Measurement: association by literature curation

Genes (10):
GAP43, MTR, DHFR, FOLR1, OMG, RTN4RL1, MAPK8IP3, RTN4RL2, PTN, NREP

Gene list: neuron projection regeneration
The regrowth of neuronal processes such as axons or dendrites in response to their loss or damage. (Gene Ontology, GO_0031102)
Link: http://amigo.geneontology.org/amigo/term/GO_0031102
